Organism: Mus musculus
Source: miEAA, GO Annotations indirect mature

microRNAs (4):
mmu-miR-7b-5p mmu-miR-690 mmu-miR-30e-5p mmu-miR-335-3p

microRNA set: CAAX-protein geranylgeranyltransferase activity (GO:0004662)
